proteasomal ubiquitin-independent protein catabolic process (GO:0010499)
Drosophila melanogaster, FlyEnrichr library GO Biological Process 2018

Set type: genes annotated to a Gene Ontology biological process

Genes (25):
Prosalpha1, Prosalpha2, Prosalpha3, Prosalpha3T, Prosalpha4, Prosalpha4T1, Prosalpha4T2, Prosalpha5, Prosalpha6, Prosalpha6T, Prosalpha7, Prosbeta1, Prosbeta2, Prosbeta2R1, Prosbeta2R2, Prosbeta3, Prosbeta4, Prosbeta4R1, Prosbeta4R2, Prosbeta5, Prosbeta5R1, Prosbeta5R2, Prosbeta6, Prosbeta7, stx
